Organism: Homo sapiens
Source: Enrichr library Rummagene kinases
Set type: gene sets mined from supplementary tables of open-access papers
Resource: https://rummagene.com/

Genes (537):
ZNF496, ATP23, NONO, CD300A, BICD2, CEP63, CLEC12A, SH2D3C, RRM1, TPSAB1, ZNF729, AGTRAP, PAQR4, CCPG1, TPP1, IKZF1, PRKX, SELPLG, CKB, GNS, AKR7L, P2RX1, PAK1, CSTA, LRRC8D,
PIWIL4, CSNK2A2, HOXA7, PGM1, USP53, EIF1B, YJU2, IRF8, MEGF9, IRX1, AOAH, TSLIG1, IL5RA, OLIG1, LAIR1, ACP3, RPS6KA1, LRP6, TSEN2, CD99L2, HNRNPK, TDRD7, SH2D2A, RAB27A, PLOD1,
GRN, PIAS2, KDM3A, ANAPC13, CDK15, PCMT1, MMP28, DGCR2, FLT3, LRP11, LEPROTL1, RGS14, SPINK4, DMXL2, EMB, SLC29A3, LY75-CD302, PDK1, GNAI1, PRKY, ITPRID2, LAIR2, NXT2, SPTBN1, HPGDS,
SLC35A1, DPEP2, PHF19, NMT2, ATPAF1, TNFSF13B, TIMP2, ABR, SIRPA, ZNF91, ZBTB17, CAV2, PIK3CA, MACROD2, BAHCC1, PDRG1, TGFB1I1, UMAD1, NUDT22, PEAR1, CSNK1E, CTSC, CCNG1, MBP, FCN1,
H1-0, CDCA3, ATG14, XIRP1, ANKMY2, GAPT, SMCO4, MX1, PTPN22, BCL6B, STXBP5, WDHD1, PPP1R14A, RHBDD2, SNX20, CREBL2, KIAA0930, ATL3, AK2, NSF, PPP1R16B, IL6ST, RNASE3, ATR, ZNF317,
YOD1, SHANK3, NAIP, ATP6V1D, SAMHD1, DDA1, IVD, NR4A1, TNFSF13, INPP4A, MSRB3, GPT2, SYK, ENPP3, STAC3, LY75, HEATR3, MICOS10, SMARCD3, KIAA2013, NSL1, LAT2, ADCYAP1, ZCCHC10, GATA2,
MSL1, PAPOLA, FSCN1, HNMT, ZXDA, HERC1, PURA, POP5, HPS3, CTSA, SLC18A2, HOXA10, EAF2, LNPK, MARCKSL1, UFM1, AKR7A2, EFCAB7, MTO1, PRPF39, PARVG, RASGEF1A, TPTEP2-CSNK1E, ZNF107, STRN,
CTNNBL1, MCTP2, GALNS, CYBC1, SEL1L3, RER1, SAP30BP, EDIL3, RHOB, SLC43A3, DNAJA3, SIAH1, KCTD15, PLAAT3, PRR9, CD300LF, MSRB2, KCTD12, DEXI, SLC36A4, MPEG1, MICOS10-NBL1, SLC1A4, BAMBI, NUCB2,
CBR1, YTHDC1, SUMF1, PIGU, SLC2A14, TPSB2, SNTB1, TOP1MT, DUSP2, RAB2B, LRR1, SERPINB9, VSIR, AFAP1L1, SHTN1, ZKSCAN8, ITM2A, KLHL7, EIF3D, SRGN, WDR4, ADARB1, PARL, MAPK1IP1L, HBS1L,
PTAFR, PIK3AP1, EMD, TSPAN3, RAP2B, IMPA1, PRKAB1, FGD5, LRRC8A, MVB12B, SLC44A2, JAML, TYW2, GRAMD1A, CAV1, ARIH2, SLITRK4, MAF, TOR3A, ACTN1, TTC1, MED17, RELB, SVOPL, MPHOSPH6,
FCN2, MATR3, MS4A6A, FAM120A, NAB2, COQ2, LYZ, FAABTP, SCAMP1, TMEM50B, ARL5B, TRIM41, PDE6D, LIF, JUP, ALDH2, SQOR, CPT2, DHRS7B, STAT2, TPO, PBX4, JOSD1, DAPP1, SLC2A3,
PBX3, CXCL1, IL6R, RTL6, MSRB1, HSF2, PKN3, MRPL33, SPATS2L, RNASE2, QTGAL, ATF6B, SPINK2, MARCHF6, PNP, LCP1, SPNS3, RASSF4, LRRC8B, PPP1R27, ADRB2, TNIK, CCNY, MTRES1, CDK17,
STAM, LY86, ATP2C1, RBM3, AP1B1, EGFL7, RECK, CMTM4, PSME4, COA3, HTATIP2, GAS2L3, HEXB, DBF4, MFSD1, GYPC, VPS37B, PIGX, MRPL54, GATAD2A, B3GALT4, SV2B, ZBTB5, APAF1, CLN5,
RMC1, MCM8, CXCL3, AKR7A3, HOXA3, RAB33A, SOCS3, ECHDC1, SNX10, AKT3, FRAT1, RNASE6, TFEB, IDH1, SREK1, HEXIM2, LIPT1, ARL11, CENPV, PPCS, NEK4, RPL36, NUDT7, INTS10, PRKCD,
SLC22A15, CTSG, ATP6V0E1, MX2, CNRIP1, HSD17B4, RHOC, TBXA2R, CSRNP1, SNX5, RACGAP1, RBM27, ZXDB, ZFP1, GLIPR2, CSF1, CAND1, FGL2, HPGD, CAPG, CAT, RHOU, CXXC1, RBM47, UBA6,
GRK5, PREPL, GADD45A, FAM20C, DLST, FUT7, ASRGL1, NUP54, TFEC, ZNF451, ILDR2, S1PR1, BCL2L2, MPV17L2, MRM2, HOXA5, ALCAM, SMOX, SELL, SLC36A1, P4HTM, GRB2, NBL1, ADRM1, CASP1,
NCF2, UBXN2B, MEIS2, ATP10D, GAB1, RNF103, POC1A, RBPMS, ITGB2, PLXDC2, COASY, DCP1B, FAM171A1, HDC, TRADD, STK24, PRDM10, GINS1, ALG6, LSM10, TCHP, DUS2, F2R, GNG11, TMEM129,
SH3KBP1, SHQ1, GLT8D1, ERLIN1, BRCC3, SPOP, CCR1, MS4A6E, SCO2, ZNF208, PFDN4, CD180, ARPP19, TMEM205, SKIDA1, PILRB, ANLN, MANBA, MPP7, PNO1, DPAGT1, ZNF106, TTC7B, PSPC1, MIF4GD,
HSBP1, ZNF99, CSNK1D, RBM17, MAN2B2, MTHFD2L, ATG3, QDPR, SPRY1, SMAGP, BLOC1S1, TAL1, NAAA, FAM91A1, MDH1, TFPI, YWHAB, UAP1, GRB10, STAT5A, ZNF274, SPRING1, TAB2, CBX1, RBKS,
OPN3, BRCA1, MAFF, PPT1, FGD2, HPS5, FLT1, ESAM, IL10RB, DIDO1, TIMP3, DCTN6, CCNT2, CPD, DSN1, SPAST, INO80C, NET1, CNST, IL33R, LAMP2, NFAT5, SGPP1, DIPK1B, PLXNC1,
NUP214, GLRX, USP16, ERLIN2, ITGAL, CNPY3, ALOX5AP, PIM3, HAS1, MS4A7, BRI3BP, IL17RA, RHOT1, PSRC1, HSPG2, DCTN5, PREB, BACE2, CAPRIN2, ATF4, ZNF326, TMEM254, PIGM, HCK, TMEM170B,
MPL, CYTH3, TLR4, SLC22A16, AGO2, BCAT1, TMED10, CPVL, ADCY7, RFC4, CXCL2, RNPEP

Set: PMC6813278-Table 4.XLSX-AML NTRK1-data Set NTRK1
Study: PMC6813278
